# glucose homeostasis (GO:0042593)

Organism: Drosophila melanogaster
Source: FlyEnrichr library GO Biological Process GeneRIF Predicted zscore
Set type: genes predicted for the term from their co-expression with genes already linked to it

Genes (67):
ACC, Acsl, Adh, AkhR, Alas, Aldh, Als2, Amph, anchor, Apoltp, Atg2, bgm, CLIP-190, cry, CrzR, D2hgdh, speck, Desat1, Dif, Dys, eas, Eno, fbl, Fmo-2, foxo,
Gba1b, Gk1, Gpdh1, gzl, HDAC6, Hnf4, Idh, if, Indy, IP3K2, Iris, Itpr, Lk6, Lpin, LpR1, LpR2, mAcon1, Marf, Mbs, Men, Mfe2, mino, modSP, mxt, nec,
Nep4, Nha2, par-1, PGRP-LC, pug, Rbcn-3A, Rim2, Sap-r, Sesn, shot, SPE, Spn42Dd, sws, Vha55, Wdr62, whd, wkd
